Organism: Gallus gallus
Source: Gene Ontology annotations
Aspect: biological process
Evidence codes: IEA electronic annotation

Genes annotated directly (1):
- PPP1R19B (protein phosphatase 1 regulatory subunit 19B): involved in, IEA

GO term: cellular response to morphine
Any process that results in a change in state or activity of a cell (in terms of movement, secretion, enzyme production, gene expression, etc.) as a result of a morphine stimulus. Morphine is an opioid alkaloid, isolated from opium, with a complex ring structure.
Identifier: GO:0071315
Parent terms: is a response to morphine; is a cellular response to isoquinoline alkaloid
